Organism: Schizosaccharomyces pombe
Source: Gene Ontology annotations
Aspect: molecular function
Evidence codes: IEA electronic annotation; ISS sequence or structural similarity

Genes annotated directly (1):
- alg2 (mannosyltransferase complex subunit Alg2): enables, IEA; ISS

GO term: GDP-Man:Man(2)GlcNAc(2)-PP-Dol alpha-1,6-mannosyltransferase activity
Catalysis of the reaction: an alpha-D-Man-(1->3)-beta-D-Man-(1->4)-beta-D-GlcNAc-(1->4)-alpha-D-GlcNAc-diphospho-di-trans,poly-cis-dolichol + GDP-alpha-D-mannose = an alpha-D-Man-(1->3)-[alpha-D-Man-(1->6)]-beta-D-Man-(1->4)-beta-D-GlcNAc-(1->4)-alpha-D-GlcNAc-diphospho-di-trans,poly-cis-dolichol + GDP + H+.
Identifier: GO:0102704
Parent terms: is a alpha-1,6-mannosyltransferase activity; is a GlcNAc(2)-PP-Dol mannosyltransferase activity
